benign perivascular tumor
Homo sapiens, Harmonizome dataset DISEASES Text-mining Gene-Disease Association Evidence Scores

Set type: disease
Association: gene-disease associations from automated text-mining of biomedical literature
Measurement: association by text-mining

Genes (15):
GLMN SKP1 SDC2 CD34 FLNA TRPV1 NT5E TAP1 PDPN SLC2A1 MB FGF2 TAC1 CD44 ENO2
